Cell type: CD4+ T cell, Nerve
Species: Mus musculus
Database: CellMarker 2.0
Cell Ontology: CL:0000624
Papers: Microglia influence host defense, disease, and repair following murine coronavirus infection of the central nervous system. Glia 2020 (PMID 32449994)
Tissue: Nerve
Condition: normal

Marker genes (7):
- Tnf (tumor necrosis factor): experiment (PMID 32449994)
- Ifng (interferon gamma): experiment (PMID 32449994)
- Cd69 (CD69 antigen): experiment (PMID 32449994)
- Tbx21 (T-box 21): experiment (PMID 32449994)
- Cd44 (CD44 antigen): experiment (PMID 32449994)
- Il2rb (interleukin 2 receptor, beta chain): experiment (PMID 32449994)
- Il2ra (interleukin 2 receptor, alpha chain): experiment (PMID 32449994)
